Compound: ADP
Species: Homo sapiens
Database: DGIdb

Targets (7):
- P2RY1 (purinergic receptor P2Y1): agonist; GuideToPharmacology
- HSPA8 (heat shock protein family A (Hsp70) member 8): DTC
- TRPM4 (transient receptor potential cation channel subfamily M member 4): inhibitor; GuideToPharmacology
- P2RY11 (purinergic receptor P2Y11): agonist; GuideToPharmacology
- P2RY13 (purinergic receptor P2Y13): agonist; GuideToPharmacology
- P2RY6 (pyrimidinergic receptor P2Y6): agonist; GuideToPharmacology
- P2RY12 (purinergic receptor P2Y12): agonist; GuideToPharmacology
